GO term: heparan sulfate N-deacetylase activity
Species: Sus scrofa
Database: Gene Ontology annotations
Description: Catalysis of the reaction: H2O + [heparan sulfate]-N-acetyl-alpha-D-glucosamine = acetate + H+ + [heparan sulfate]-alpha-D-glucosamine.
Identifier: GO:0102140
Parent terms: is a deacetylase activity; is a carboxylic ester hydrolase activity
Aspect: molecular function
Evidence codes: IEA electronic annotation

Genes annotated directly (2):
- NDST2 (N-deacetylase and N-sulfotransferase 2): enables, IEA
- NDST3 (N-deacetylase and N-sulfotransferase 3): enables, IEA
